KRTAP2-4 (Homo sapiens): relations recorded in curated interaction databases

KRTAP2-4 interacts with ADAMTSL3 (IntAct/BioGRID) [PMID 25416956, 32296183]; BAHD1 (IntAct/BioGRID) [PMID 32296183]; BCL6B (IntAct/BioGRID) [PMID 32296183]; BEX2 (IntAct/BioGRID) [PMID 32296183]; C11orf87 (IntAct/BioGRID) [PMID 32296183]; CATSPER1 (IntAct/BioGRID) [PMID 32296183]; CBX2 (BioGRID) [PMID 25416956]; CHIC2 (IntAct/BioGRID) [PMID 32296183]; CNNM3 (BioGRID) [PMID 25416956]; CREB5 (IntAct/BioGRID) [PMID 32296183]; CTSZ (IntAct/BioGRID) [PMID 32296183]; CXCL16 (BioGRID) [PMID 32296183]; CYSRT1 (IntAct/BioGRID) [PMID 32296183]; DHX57 (IntAct/BioGRID) [PMID 32296183]; DMRT3 (IntAct/BioGRID) [PMID 32296183]; FAM161A (IntAct/BioGRID) [PMID 32296183]; GEMIN4 (IntAct/BioGRID) [PMID 32296183]; GGN (IntAct/BioGRID) [PMID 32296183]; HAPLN2 (IntAct/BioGRID) [PMID 32296183]; HHEX (IntAct/BioGRID) [PMID 32296183]; HOXA1 (IntAct/BioGRID) [PMID 32296183]; HOXB9 (IntAct/BioGRID) [PMID 32296183]; IGSF8 (IntAct/BioGRID) [PMID 32296183]; ITGB4 (IntAct/BioGRID) [PMID 32296183]; JOSD1 (IntAct/BioGRID) [PMID 32296183].
KRTAP2-4 interacts with KLHL38 (IntAct/BioGRID) [PMID 32296183]; KRTAP1-1 (IntAct/BioGRID) [PMID 32296183]; KRTAP10-1 (BioGRID) [PMID 25416956, 32296183]; KRTAP10-5 (BioGRID) [PMID 25416956]; KRTAP12-4 (IntAct/BioGRID) [PMID 32296183]; KRTAP4-11 (IntAct/BioGRID) [PMID 32296183]; KRTAP4-12 (IntAct/BioGRID) [PMID 32296183]; KRTAP4-4 (IntAct/BioGRID) [PMID 32296183]; KRTAP5-11 (IntAct/BioGRID) [PMID 32296183]; KRTAP5-2 (IntAct/BioGRID) [PMID 32296183]; KRTAP5-9 (IntAct/BioGRID) [PMID 32296183]; KRTAP9-2 (IntAct/BioGRID) [PMID 32296183]; KRTAP9-3 (IntAct/BioGRID) [PMID 32296183]; KRTAP9-8 (IntAct/BioGRID) [PMID 32296183]; LCE1B (IntAct/BioGRID) [PMID 32296183]; LCE1D (IntAct/BioGRID) [PMID 32296183]; LCE1E (IntAct/BioGRID) [PMID 32296183]; LCE1F (IntAct/BioGRID) [PMID 32296183]; LCE2A (IntAct/BioGRID) [PMID 32296183]; LCE2B (IntAct/BioGRID) [PMID 32296183]; LCE2C (IntAct/BioGRID) [PMID 32296183]; LCE2D (IntAct/BioGRID) [PMID 32296183]; LCE3A (IntAct/BioGRID) [PMID 32296183]; LCE3C (IntAct/BioGRID) [PMID 32296183]; LCE3D (IntAct/BioGRID) [PMID 32296183].
KRTAP2-4 interacts with LNX1 (IntAct/BioGRID) [PMID 32296183]; MCRS1 (IntAct/BioGRID) [PMID 32296183]; MOBP (IntAct/BioGRID) [PMID 32296183]; NBPF19 (BioGRID) [PMID 32296183]; NKD1 (IntAct/BioGRID) [PMID 32296183]; NOTCH2NLA (BioGRID) [PMID 32296183]; NOTCH2NLC (IntAct) [PMID 32296183]; NPDC1 (IntAct/BioGRID) [PMID 32296183]; NUFIP2 (IntAct/BioGRID) [PMID 32296183]; OTX1 (IntAct/BioGRID) [PMID 32296183]; P2RY6 (IntAct/BioGRID) [PMID 32296183]; PHLDA1 (BioGRID) [PMID 32296183]; PIGS (IntAct/BioGRID) [PMID 32296183]; PRKAB2 (IntAct/BioGRID) [PMID 32296183]; PTPMT1 (BioGRID) [PMID 25416956]; RHBDL1 (IntAct/BioGRID) [PMID 32296183]; RPS28 (BioGRID) [PMID 25416956]; SDC3 (BioGRID) [PMID 26871637, 32296183]; SHFL (IntAct/BioGRID) [PMID 25416956, 32296183]; SPATA3 (BioGRID) [PMID 32296183]; SPRED2 (IntAct/BioGRID) [PMID 32296183]; TFAP2D (IntAct/BioGRID) [PMID 32296183]; TMEM190 (BioGRID) [PMID 25416956]; TNP2 (IntAct/BioGRID) [PMID 32296183]; TRIM42 (IntAct/BioGRID) [PMID 32296183].
KRTAP2-4 interacts with TTPA (IntAct/BioGRID) [PMID 32296183]; VASN (IntAct/BioGRID) [PMID 32296183]; VWC2 (IntAct/BioGRID) [PMID 32296183]; YY1 (IntAct/BioGRID) [PMID 32296183]; ZBTB24 (IntAct/BioGRID) [PMID 32296183]; ZDHHC1 (IntAct/BioGRID) [PMID 32296183]; ZIM2 (IntAct/BioGRID) [PMID 32296183]; ZNF165 (IntAct/BioGRID) [PMID 32296183]; ZNF264 (IntAct/BioGRID) [PMID 32296183]; ZNF440 (IntAct/BioGRID) [PMID 32296183]; ZNF491 (IntAct/BioGRID) [PMID 32296183]; ZNF524 (IntAct/BioGRID) [PMID 32296183]; ZNF564 (IntAct/BioGRID) [PMID 32296183]; ZNF575 (IntAct/BioGRID) [PMID 32296183]; ZNF578 (IntAct/BioGRID) [PMID 32296183]; ZNF581 (IntAct/BioGRID) [PMID 32296183]; ZNF587 (IntAct/BioGRID) [PMID 25416956, 32296183]; ZNF672 (IntAct/BioGRID) [PMID 32296183]; ZNF764 (IntAct/BioGRID) [PMID 32296183]; ZNF786 (IntAct/BioGRID) [PMID 32296183]; ZNF792 (IntAct/BioGRID) [PMID 32296183].